# Premature Adrenarche

Organism: Homo sapiens
Source: Harmonizome dataset DisGeNET Gene-Disease Associations
Set type: disease
Association: gene-disease associations curated from genetic association studies
Measurement: genetic association by data aggregation from genome-wide association and other genetic association studies

Genes (18):
- ALG1 (ALG1 chitobiosyldiphosphodolichol beta-mannosyltransferase)
- AMH (anti-Mullerian hormone)
- CYP11B1 (cytochrome P450 family 11 subfamily B member 1)
- CYP21A2 (cytochrome P450 family 21 subfamily A member 2)
- GNPTAB (N-acetylglucosamine-1-phosphate transferase subunits alpha and beta)
- H6PD (hexose-6-phosphate dehydrogenase/glucose 1-dehydrogenase)
- HSD3B2 (hydroxy-delta-5-steroid dehydrogenase, 3 beta- and steroid delta-isomerase 2)
- IGF1 (insulin like growth factor 1)
- IGF1R (insulin like growth factor 1 receptor)
- LRP5 (LDL receptor related protein 5)
- MC2R (melanocortin 2 receptor)
- POMC (proopiomelanocortin)
- POR (cytochrome p450 oxidoreductase)
- PPARG (peroxisome proliferator activated receptor gamma)
- SHBG (sex hormone binding globulin)
- SLC35A2 (solute carrier family 35 member A2)
- SULT2A1 (sulfotransferase family 2A member 1)
- TCF7L2 (transcription factor 7 like 2)

Link: https://www.disgenet.org/browser/0/1/0/C0342546
